Organism: Drosophila melanogaster
Source: FlyBase gene groups

Members (2):
- Ctl2
- Ctl1

Gene group: Slc44 choline transporter-like family (SLC44)
Identifier: FBgg0000657
Parent terms: subgroup of Transmembrane carrier proteins (SLC)
